autosomal recessive spinocerebellar ataxia 16
Caenorhabditis elegans, Alliance of Genome Resources disease annotations

An autosomal recessive cerebellar ataxia that is characterized by truncal and limb ataxia resulting in gait instability and that has material basis in homozygous or compound heterozygous mutation in the STUB1 gene on chromosome 16p13.

Identifier: DOID:0080029
Synonyms: SCAR16
Parent terms: is a autosomal recessive cerebellar ataxia
Evidence codes: IEA electronic annotation

Associated genes (1):
- chn-1 (E3 ubiquitin-protein ligase CHIP): implicated via orthology, IEA based on STUB1 (Hsa), Stub1 (Mmu)
